# miRNA metabolic process

Organism: Homo sapiens
Source: Harmonizome dataset GO Biological Process Annotations 2025
Set type: biological process
Association: gene-biological process associations from curated gene annotations
Measurement: association by literature curation

The chemical reactions and pathways involving miRNA, microRNA, a class of single-stranded RNA molecules of about 21-23 nucleotides in length, which regulates gene expression. (Gene Ontology, GO_0010586)

Genes (15):
ZC3H12A, SND1, TUT7, BCDIN3D, DICER1, DIS3L2, DDX5, XPO5, LIN28A, TUT4, KHSRP, DDX17, LIN28B, PARN, TENT4B

Link: http://amigo.geneontology.org/amigo/term/GO:0010586
